Organism: Homo sapiens
Source: Harmonizome dataset CCLE Cell Line Gene Expression Profiles
Set type: cell line
Association: gene-cell line associations by differential expression of gene across cell lines
Measurement: gene expression by microarray

High expression (286):
PLA2G1B PDE7B FSTL4 PDE4D PTPMT1 RAB10 ALDH3A1 EVA1C DNAAF6 ADGRF3 PON3 AMDHD1 KRT86 PROKR2 SNPH AP2S1 POLR2L TMEM222 OR6B1 CCDC68 CTDSP1 PSMC3 TNFSF15 SLX4 PDK4
CDK17 TLR6 SH3GL1P2 LINC00473 AAMP CHIT1 RAET1E TSPAN4 INSRR GLA OR2J3 ARL3 OR2F2 LOC644135 MRAP TMEM245 MORC4 COL4A6 CYP39A1 PDE8B BCS1L PTDSS2 PRDM6 NSMF PRSS36
COL4A5 PDE8A LOC100505774 NDUFS3 UBE2U REXO2 SCAMP4 SLC2A8 SEMA3F ABCG2 LOC100505878 URB1 WIF1 EML4 CLCA3P KYNU NUTM1 LATS1 LOC100130950 CLPS CENATAC PPP2R1B MGAT5 PGD ENO3
KRTAP2-4 JAKMIP3 CYP2S1 RHOV TXN NUBP2 SAE1 KCNF1 STOML3 GPR31 EFCAB5 TMEM220 LRP11 CST1 WFDC8 LOC149373 CZIB IRS4 OR12D2 PPP5C HINT1 CMIP G6PC2 CMKLR1 CSF2RA
TRIP11 XKRX NQO2 VENTXP1 E4F1 CST9 FAM50B SOX30 NPAS2 TNS2 INF2 LINC00313 MRPS34 KRT81 PRDX1 HECW1-IT1 GCLC LINC00319 XPA ADAM20 SLC2A12 PTGR1 CHST5 PPP1R37 KCNJ6
DRD3 C8orf74 CYP8B1 COL19A1 KAT5 CT83 GIP YBEY LOC284294 ZBTB20-AS1 BRF1 SLC16A6 LINC00029 NUDC CALHM5 ASIP PSMD9 CLASRP LGR6 KIFC3 GNG13 TEDC1 AGPAT3 PRKAB1 C8A
FLJ35816 USP28 CYP24A1 LINC00299 ACTRT2 SLC46A2 PRMT7 SLC34A1 PABPC1L2B RRP1 BCORP1 LOC286177 CABYR CISD1 CLPTM1 CST4 SMIM7 PNKD IFI27L1 SIK1 LINC00466 TIRAP GRIN3B ABCG4 SMIM10
RBM7 TNS4 LTA4H SMCP LMX1B GTF2A1 IQSEC2 IFNA6 CRYAA CYP4F11 HM13 CCDC9 NQO1 USP12 LOC100506731 IZUMO1 MGC15705 AGRP LOC100288123 TMC2 SH2D6 CST11 MLST8 NRDE2 CDC25C
FOXN2 ZNF503 COA8 LRRC43 TMEM131 DNM3 HEMK2 ZYG11A BEAN1 RSPH4A RNF25 AVPI1 ACTN4 AP1S3 RGR PHOX2A GABRR3 HAS1 KIF18A AANAT LOC100130548 ABCC2 FGF14-IT1 DOHH NYAP2
CDX4 FGF19 TRAPPC4 TEKTL1 SIVA1 PLEKHS1 PTTG1 PITX1 SPPL2A NEBL CIMIP1 LALBA RNF217-AS1 TMOD3 TTLL13 IFNA2 MSX2 ADAMTS14 KIAA1549 FAM107B FRMD3 GLRX DYNLT1 ZNF417 TAAR8
OSGIN1 ZFYVE19 AUP1 IFITM2 GSX1 TEAD1 PSD ECI1 FRZB ZP2 C5AR2 SYTL3 NODAL NRBP1 OBP2A CNOT9 SCYL1 GRIK1-AS2 CCDC42 TALDO1 SPATA31F1 PLK1 HRC GDI2 SYTL4
ZSCAN31 THBD RMDN3 AIFM2 DCST2 FKBP2 INTS4P1 DEFB118 TECTA MRGPRX4 NECAB2

Low expression (187):
SEC31A, KCTD19, SPATA2, POU5F1P4, CHMP2B, LSM14B, ZNF385C, HPS4, DIDO1, ADNP, NCBP2, IPO5, FEM1A, TBCK, WIZ, GID8, TSC22D2, TBL1XR1, TCFL5, OXSM, RNMT, RMP64, ARFGEF2, PCMTD2, TUG1,
GAB1, DPM1, GMEB2, TBC1D23, RHOQ, RALGAPB, QRICH2, EP300, DHX35, GTF2E1, GSK3B, CRYBB2P1, SLC33A1, CCR8, ZNF561, NTRK1, ELMO2, KAT14, LIG4, CHIC2, APPBP2, UBXN6, YEATS2, SWT1, U2SURP,
MSL2, LINGO2, PPM1A, RPL22L1, PELI1, CIPC, MSMO1, IGLV3-25, PIK3R4, CYP19A1, ZNF148, FAM218A, SPICE1, YTHDF1, RDH12, RBM15B, MAP7D3, ZNF22-AS1, RPS21, MYNN, RTF2, RAB7A, CCL7, FAM171A2, CEP63,
TTPAL, CHERP, OPA1, CTNNB1, ZNF439, TIMMDC1, ARHGEF18, SMARCA5, STX16, FBXL12, RB1, NCKAP5L, DHRS4-AS1, KANSL1, TMCO5A, ITGAX, SCGB2A1, LAMTOR3, DNAJC5, CD207, CTF1, SLURP1, TBKBP1, SCUBE1, LOC100270804,
ZSCAN30, PCNX1, CCNG2, RBP2, POLR2B, GABBR1, TASP1, CSTF1, ATP6V1C2, TRMT10C, SOX5, COMMD2, N4BP2L2, PRELID3B, CD8A, LINC00494, MIMS1, KPNA4, PPDPFL, IGF2-AS, GAL3ST4, SMO, KCNK5, SMARCA4, B3GNT2,
SOCS5, HP, RAF1, ELAVL4, GNAS, TMEM39A, XRN2, UBP1, RNF7, DVL3, MEP1B, GALNT7, LY86, SLC9A3, YLPM1, AP5M1, SS18L1, ATP2C1, CABLES2, SLC25A36, UBE2R2, SUN2, TMEM230, DZIP3, COL11A1,
DCAF12, ZNF337, CPOX, CRBN, POM121L2, CRNKL1, PKD1L1, CCR7, RNF2, LCA5, THBS3, CD47, PRLHR, IGHV4-34, GRIK2, GATAD2A, LY6H, BRF2, CHADL, EMX2, SNHG11, FUT8, NAT9, NDUFB5, SPO11,
SMTNL2, VPS8, CCDC134, SLC25A38, ATP11C, GLCCI1, CYTL1, TAF7, ZNF639, MEX3C, FGGY, CSNK2A1

Gene set: HCC15
